Set: Kidney-L3-Proximal Tubule Epithelial Segment 3
Species: Homo sapiens
Database: Enrichr library Azimuth 2023
Set type: marker genes of a cell type
Resource: https://azimuth.hubmapconsortium.org/

Genes (9):
SLC13A1, LINC00671, ACMSD, SLC6A13, SMIM2-AS1, SLC28A1, CDH9, TINAG, DPYS
